negative regulation of striated muscle tissue development (GO:0045843)
Drosophila melanogaster, FlyEnrichr library GO Biological Process GeneRIF Predicted zscore

Set type: genes predicted for the term from their co-expression with genes already linked to it

Genes (65):
- rn (rotund)
- Deaf1 (Deformed epidermal autoregulatory factor-1)
- Fas3 (Fasciclin 3)
- Dad (Daughters against dpp)
- Rm62 (Rm62)
- sas (stranded at second)
- Prosap (prosap)
- PDZ-GEF (PDZ domain-containing guanine nucleotide exchange factor)
- fz2 (frizzled 2)
- rols (rolling pebbles)
- yki (yorkie)
- Ge-1 (Ge-1)
- sinu (sinuous)
- Cad99C (Cadherin 99C)
- tara (taranis)
- Df31 (Decondensation factor 31)
- tkv (thickveins)
- Nrx-IV (Neurexin IV)
- Sema2b (Semaphorin 2b)
- robo1 (roundabout 1)
- Vang (Van Gogh)
- pcm (pacman)
- Map205 (Microtubule-associated protein 205)
- C3G (C3G guanyl-nucleotide exchange factor)
- tsh (teashirt)
- babo (baboon)
- ft (fat)
- fru (fruitless)
- fj (four-jointed)
- Smurf (SMAD specific E3 ubiquitin protein ligase)
- Ser (Serrate)
- Trl (Trithorax-like)
- Mrtf (Myocardin-related transcription factor)
- esn (espinas)
- Src42A (Src oncogene at 42A)
- ex (expanded)
- Wnt5 (Wnt oncogene analog 5)
- Toll-7 (Toll-7)
- CycT (Cyclin T)
- salm (spalt major)
- kkv (krotzkopf verkehrt)
- wdb (widerborst)
- Cirl (Calcium-independent receptor for alpha-latrotoxin)
- br (broad)
- mld (molting defective)
- ihog (interference hedgehog)
- rin (rasputin)
- pps (protein partner of snf)
- aop (anterior open)
- Unr (Upstream of N-ras)
- uif (uninflatable)
- Vrp1 (Verprolin 1)
- bel (belle)
- fs(1)h (female sterile (1) homeotic)
- ds (dachsous)
- kto (kohtalo)
- salr (spalt-related)
- Mbs (Myosin binding subunit)
- Spc105R (Spc105-related)
- tio (tiptop)
- cora (coracle)
- vg (vestigial)
- sd (scalloped)
- trr (trithorax-related)
- fln (flightin)
